Relations of Homo sapiens BPI in curated interaction databases, through Pathway Commons

BPI interacts with CD177 (IntAct) [PMID 21193407]; CD2BP2 (BioGRID) [PMID 35271311]; CIT (BioGRID) [PMID 31586073]; EGFL8 (BioGRID) [PMID 33961781]; ELOA2 (BioGRID) [PMID 33961781]; GNG8 (BioGRID) [PMID 33961781]; KLK10 (BioGRID) [PMID 33961781]; PRKN (BioGRID) [PMID 35256949]; PRSS2 (HPRD) [PMID 11420435]; RHBDD1 (BioGRID) [PMID 33961781].